Disease: Alcohol-Related Disorders
Species: Homo sapiens
Database: Rat Genome Database disease ontology annotations
Description: Disorders related to or resulting from abuse or mis-use of alcohol.
Identifier: DOID:9004354
Synonyms: Alcohol-Related Disorder
Parent terms: is a substance-related disorder
Child terms with annotated genes: alcohol dependence (134); alcohol-associated liver disease (174); alcoholic cardiomyopathy (11); alcohol use disorder (188); Wernicke encephalopathy (3); alcoholic pancreatitis (6); Alcoholic Intoxication (16); alcohol withdrawal syndrome (47); Alcohol-Induced Sudden Cardiac Failure (1); Binge Drinking (72); Acute Alcohol Sensitivity (2); Alcohol-Induced Disorders, Nervous System (64); Alcohol Amnestic Disorder (2); Alcohol Myopathy (1)
Further genes annotated only to more specific terms: 456
Evidence codes: EXP inferred from experiment; IAGP association of genotype and phenotype; ISO sequence orthology

Genes annotated directly (21):
- NR3C1 (nuclear receptor subfamily 3 group C member 1): ISO PMID:16325017
- NTF3 (neurotrophin 3): ISO PMID:18652597
- POMC (proopiomelanocortin): sexual dimorphism, ISO PMID:8977428
- CD4 (CD4 molecule): sexual dimorphism, ISO PMID:8214423; ISO PMID:9744851
- CASP8 (caspase 8): treatment, ISO PMID:30118883
- OPRK1 (opioid receptor kappa 1): treatment, ISO PMID:20962231
- SLC2A1 (solute carrier family 2 member 1): ISO PMID:26821293
- TLR2 (toll like receptor 2): treatment, ISO PMID:26226164
- NGFR (nerve growth factor receptor): ISO PMID:15188276; ISO PMID:15188277
- NTRK1 (neurotrophic receptor tyrosine kinase 1): ISO PMID:15188276; ISO PMID:15188277
- NTRK3 (neurotrophic receptor tyrosine kinase 3): ISO PMID:15188276; ISO PMID:15188277
- CARTPT (CART prepropeptide): EXP from CTD PMID:22823101
- TLR4 (toll like receptor 4): treatment, ISO PMID:26226164
- SLC7A11 (solute carrier family 7 member 11): ISO PMID:25619881
- NGF (nerve growth factor): ISO PMID:10440485; ISO PMID:10837897; ISO PMID:14604765; 2 more
- JUN (Jun proto-oncogene, AP-1 transcription factor subunit): ISO PMID:9731567
- PNOC (prepronociceptin): treatment, ISO PMID:12818717
- BDNF (brain derived neurotrophic factor): ISO PMID:10837897; ISO PMID:14604765 | sexual dimorphism, ISO PMID:18652597
- CRH (corticotropin releasing hormone): sexual dimorphism, ISO PMID:8977428
- FOS (Fos proto-oncogene, AP-1 transcription factor subunit): ISO PMID:9731567
- NTRK2 (neurotrophic receptor tyrosine kinase 2): ISO PMID:15188276; ISO PMID:15188277

Shown not to apply (1):
TPH2
